microRNA set: NONMMUG007131
Species: Mus musculus
Database: miEAA, NPInter mature

microRNAs (4):
- mmu-miR-299a-5p
- mmu-miR-299b-3p
- mmu-miR-6369
- mmu-miR-6413
